Organism: Schizosaccharomyces pombe
Source: Gene Ontology annotations
Aspect: biological process
Evidence codes: IEA electronic annotation

Genes annotated directly (1):
- yhb1 (nitric oxide dioxygenase): involved in, IEA

Further genes annotated to more specific terms (1):
fmd2

GO term: response to nitrosative stress
Any process that results in a change in state or activity of a cell or an organism (in terms of movement, secretion, enzyme production, gene expression, etc.) as a result of a nitrosative stress stimulus. Nitrosative stress is a state often resulting from exposure to high levels of nitric oxide (NO) or the highly reactive oxidant peroxynitrite, which is produced following interaction of NO with superoxide anions.
Identifier: GO:0051409
Parent terms: is a response to stress
Child terms with annotated genes: cellular response to nitrosative stress (2)
